RASL10B (Homo sapiens): relations recorded in curated interaction databases

RASL10B interacts with ACAD10 (BioGRID) [PMID 33961781]; ACSF2 (BioGRID) [PMID 33961781]; ACSF3 (BioGRID) [PMID 33961781]; AHCYL1 (IntAct/BioGRID) [PMID 28514442, 33961781]; AHCYL2 (IntAct/BioGRID) [PMID 28514442, 33961781]; AKT1 (IntAct/BioGRID) [PMID 25640309]; APP (BioGRID) [PMID 21832049]; ATPAF2 (BioGRID) [PMID 33961781]; BAG4 (IntAct/BioGRID) [PMID 25640309]; BCKDK (BioGRID) [PMID 33961781]; CCT7 (BioGRID) [PMID 33961781]; CFTR (IntAct) [PMID 35156780]; COQ8B (BioGRID) [PMID 33961781]; CRAT (BioGRID) [PMID 33961781]; CYP24A1 (BioGRID) [PMID 33961781]; DARS2 (BioGRID) [PMID 33961781]; ECHDC3 (BioGRID) [PMID 33961781]; ELAVL1 (BioGRID) [PMID 19322201]; FGFR2 (IntAct/BioGRID) [PMID 25640309]; FGFR4 (IntAct/BioGRID) [PMID 25640309]; GATB (BioGRID) [PMID 33961781]; GTPBP3 (BioGRID) [PMID 33961781]; HDHD5 (BioGRID) [PMID 33961781]; HSPD1 (IntAct/BioGRID) [PMID 28514442, 33961781]; LARS2 (BioGRID) [PMID 33961781].
RASL10B interacts with LONP1 (IntAct/BioGRID) [PMID 28514442, 33961781]; MAPK9 (IntAct/BioGRID) [PMID 28514442, 32296183, 33961781]; MMADHC (IntAct/BioGRID) [PMID 28514442, 33961781]; MTIF2 (BioGRID) [PMID 33961781]; NDUFAF7 (IntAct/BioGRID) [PMID 28514442, 33961781]; NDUFS3 (IntAct/BioGRID) [PMID 21988832]; NDUFS6 (IntAct/BioGRID) [PMID 28514442]; NEDD4L (BioGRID) [PMID 19953087]; NR2F6 (BioGRID) [PMID 33961781]; PARP1 (IntAct/BioGRID) [PMID 25640309]; PASK (IntAct/BioGRID) [PMID 28514442, 33961781]; PAX2 (IntAct/BioGRID) [PMID 25640309]; PRORP (BioGRID) [PMID 33961781]; PSME3 (IntAct/BioGRID) [PMID 28514442, 33961781]; PSME3IP1 (IntAct/BioGRID) [PMID 28514442, 33961781]; PSMG3 (IntAct/BioGRID) [PMID 28514442, 33961781]; PSMG4 (BioGRID) [PMID 33961781]; PTCD1 (BioGRID) [PMID 33961781]; SARDH (BioGRID) [PMID 33961781]; SDR39U1 (BioGRID) [PMID 33961781]; TARBP1 (IntAct/BioGRID) [PMID 28514442]; TARS2 (BioGRID) [PMID 33961781]; TCP1 (BioGRID) [PMID 33961781]; TMLHE (BioGRID) [PMID 33961781]; TRIM25 (BioGRID) [PMID 29117863].
RASL10B interacts with TSG101 (IntAct/BioGRID) [PMID 25640309]; TXNDC9 (BioGRID) [PMID 33961781]; UBB (IntAct/BioGRID) [PMID 28514442, 33961781]; VWA8 (BioGRID) [PMID 33961781]; ZNF507 (IntAct/BioGRID) [PMID 28514442, 33961781].